Tonsillitis
Homo sapiens, Harmonizome dataset DISEASES Text-mining Gene-Disease Association Evidence Scores 2025

An upper respiratory tract disease which involves inflammation of the tonsils resulting from bacterial (Group A streptococcus) and viral (Epstein-Barr virus, adenovirus) infections. Symptoms include a severe sore throat (which may be experienced as referred pain to the ears), painful/difficult swallowing, coughing, headache, myalgia (muscle aches), fever and chills. Tonsillitis is characterized by signs of red, swollen tonsils which may have a purulent exudative coating of white patches (i.e. pus). Swelling of the cheeks and neck may occur. (Human Disease Ontology, DOID_10456)

Set type: disease
Association: gene-disease associations from automated text-mining of biomedical literature
Measurement: association by text-mining

Genes (230):
CRP, CD4, TNF, MYOM2, IL6, IFNG, IL1B, CD8A, CXCL8, IL10, CD19, IL4, GPT, ALB, IL2, IL17A, C1GALT1C1, C1GALT1, JCHAIN, HORMAD2, IL1A, TLR4, TNFSF13B, MEFV, CR2,
NCAM1, DEFB1, CD38, TLR9, IL5, CD27, PIGR, C3, CAMP, CD40LG, ACE, ST6GALNAC2, IFNA1, CD68, FCGR3B, FCGR3A, MVK, DEFB4A, F2, MPO, TGFB1, CXCR5, TLR2, TNFRSF13B, CSF3,
CD40, PTGS2, PTPRC, IL13, HLA-C, PIGA, NLRP3, DEFB112, FOXP3, ERVW-1, BCL6, KSR1, LTF, PLG, NFKB1, F3, FCAR, PXDNL, PXDN, TNFSF13, IFNB1, ACE2, GPT2, ERV3-1, ERVFRD-1,
NFKBIA, INS, IL18, IL22, LTA, GALNT2, IL36RN, SERPING1, BCL2, AICDA, TLR7, PGPEP1, GAPDH, CCL2, CD5, IL17F, CD83, FN1, SPEG, REN, DEFB113, CSF2, TNFRSF1A, CD69, CASP3,
IL36R, CARD14, TLR3, MME, GZMB, MYD88, ICAM1, CXCL10, ICOS, DNPEP, ATP12A, LOC102723407, ATP4A, NLRP12, C4A, ALPK1, KNG1, CD28, INSM2, CCR7, ACTB, ZSCAN22, ITGAX, JUN, CD1C,
TBX21, MTM1, PRF1, ELANE, AKT1, CD79A, CDKN2A, CR1, CFP, CD80, MBL2, HLA-B, CCR6, IL7R, STAT3, TP53, PRTN3, CD86, CCRL2, IL37, CD34, SDC1, CXCL1, GPX2, ACHE,
IL7, CCL20, CASP1, SELL, RNPEP, CKM, HP, TAC1, CKMT2, CKMT1B, TNFRSF8, POM121, CXCR4, CKB, CCL5, CTLA4, HLA-DRB1, C4B, GPX3, AZU1, GPX6, FCGR1A, TNFRSF13C, GPX5, GPX8,
GPX7, IFNA2, DEFB103A, SI, CCR5, IFNA17, SLC13A3, CYP3A4, CCL27, MGAM, C1S, CD2, DEFB4B, CYP2D6, TFRC, B3GAT1, SERPINA1, CXCL6, PIK3CA, PIK3CD, POU2AF1, PDLIM7, NELFCD, PAX5, S100A7,
PIK3CG, ITGAM, CX3CL1, CXCL13, RIPOR1, CX3CR1, IL23A, IRAK4, SUCLG2, HAX1, ENPEP, ORM1, HSPD1, IL15, TLR1, ACKR2, MEST, PRDM1, CARD9, PECAM1, BACH2, ENAM, HMOX1, PIK3CB, LRBA,
IL33, BAX, CXCR3, PSEN2, AMBN
